Organism: Mus musculus
Source: DoRothEA, low-confidence levels D and E
Confidence scale: A (highest, curated) to E (lowest, predicted from motifs or co-expression)

Confidence D, negative mode of regulation (1):
Tbp

Confidence D, positive mode of regulation (3):
Nr1i2 Nr2c2 Ptgs2

Transcription factor: Dr1 (down-regulator of transcription 1)
